Chronic superficial gastritis
Homo sapiens, Enrichr library DisGeNET

Set type: genes associated with a disease
Resource: https://www.disgenet.org

Genes (12):
AHR, CCL2, LEP, MT-CO1, MT-CO2, MZF1, ODC1, PIAS3, PTGS1, PTGS2, TFF1, TFF2
